GO term: cytosolic small ribosomal subunit
Species: Saccharomyces cerevisiae S288C
Database: Gene Ontology annotations
Description: The small subunit of a ribosome located in the cytosol.
Identifier: GO:0022627
Parent terms: is a small ribosomal subunit; part of cytosolic ribosome
Aspect: cellular component
Evidence codes: IBA biological aspect of ancestor; IDA direct assay; IEA electronic annotation; IPI physical interaction; NAS non-traceable author statement; TAS traceable author statement

Genes annotated directly (62):
- ASC1 (40S ribosomal protein RACK1 ASC1): part of, IPI PMID:10404161; IDA PMID:15340087
- FUN12 (translation initiation factor eIF5B): part of, IDA PMID:9624054
- PAT1 (deadenylation-dependent mRNA-decapping factor PAT1): part of, IDA PMID:10779343
- RDN18-1 (18S ribosomal RNA): part of, IDA PMID:11701127
- RDN18-2 (18S ribosomal RNA): part of, IDA PMID:11701127
- RPS0A (40S ribosomal protein uS2 RPS0A): part of, IDA PMID:8626693; IBA; IEA
- RPS0B (40S ribosomal protein uS2 RPS0B): part of, IDA PMID:8626693; IBA; IEA
- RPS10A (40S ribosomal protein eS10 RPS10A): part of, NAS PMID:9559554; IBA
- RPS10B (40S ribosomal protein eS10 RPS10B): part of, NAS PMID:9559554; IBA
- RPS11A (40S ribosomal protein uS17 RPS11A): part of, IDA PMID:6814480; IBA; IEA
- RPS11B (40S ribosomal protein uS17 RPS11B): part of, IDA PMID:6814480; IBA; IEA
- RPS12 (40S ribosomal protein eS12 RPS12): is active in, IDA PMID:3533916 | part of, IPI PMID:10404161; IDA PMID:3533916; IBA
- RPS13 (40S ribosomal protein uS15 RPS13): part of, IPI PMID:10404161; IDA PMID:2517480; IDA PMID:3533916; IDA PMID:6814480; 1 more
- RPS14A (40S ribosomal protein uS11 RPS14A): part of, NAS PMID:9559554; IBA
- RPS14B (40S ribosomal protein uS11 RPS14B): part of, NAS PMID:9559554; TAS PMID:9559554; IBA
- RPS15 (40S ribosomal protein uS19 RPS15): part of, IPI PMID:10404161; NAS PMID:9559554; IBA; IEA
- RPS16A (40S ribosomal protein uS9 RPS16A): is active in, NAS PMID:9559554 | part of, NAS PMID:9559554; IBA
- RPS16B (40S ribosomal protein uS9 RPS16B): is active in, NAS PMID:9559554 | part of, NAS PMID:9559554; IBA
- RPS17A (40S ribosomal protein eS17 RPS17A): part of, NAS PMID:9559554; IBA
- RPS17B (40S ribosomal protein eS17 RPS17B): part of, NAS PMID:9559554; IBA
- RPS18A (40S ribosomal protein uS13 RPS18A): part of, NAS PMID:9559554
- RPS18B (40S ribosomal protein uS13 RPS18B): part of, NAS PMID:9559554
- RPS19A (40S ribosomal protein eS19 RPS19A): part of, IDA PMID:6814480; IBA; IEA
- RPS19B (40S ribosomal protein eS19 RPS19B): part of, IDA PMID:6814480; IBA; IEA
- RPS1A (40S ribosomal protein eS1 RPS1A): part of, NAS PMID:9559554; IEA
- RPS1B (40S ribosomal protein eS1 RPS1B): part of, NAS PMID:9559554; IEA
- RPS2 (40S ribosomal protein uS5 RPS2): part of, IPI PMID:10404161; IDA PMID:2517480; IDA PMID:3533916; IDA PMID:385049; 2 more
- RPS20 (40S ribosomal protein uS10 RPS20): part of, IPI PMID:10404161; IDA PMID:3533916; IBA
- RPS21A (40S ribosomal protein eS21 RPS21A): part of, IDA PMID:3533916; IBA
- RPS21B (40S ribosomal protein eS21 RPS21B): part of, IDA PMID:3533916; IBA
- RPS22A (40S ribosomal protein uS8 RPS22A): part of, IDA PMID:6814480; IBA; IEA
- RPS22B (40S ribosomal protein uS8 RPS22B): part of, IDA PMID:6814480; IBA; IEA
- RPS23A (40S ribosomal protein uS12 RPS23A): part of, IDA PMID:6814480; IBA
- RPS23B (40S ribosomal protein uS12 RPS23B): part of, IDA PMID:6814480; IBA
- RPS24A (40S ribosomal protein eS24 RPS24A): part of, NAS PMID:9559554; IBA
- RPS24B (40S ribosomal protein eS24 RPS24B): part of, NAS PMID:9559554; IBA
- RPS25A (40S ribosomal protein eS25 RPS25A): part of, IDA PMID:6814480; IBA
- RPS25B (40S ribosomal protein eS25 RPS25B): part of, IDA PMID:6814480; IBA
- RPS26A (40S ribosomal protein eS26 RPS26A): part of, NAS PMID:9559554; IBA
- RPS26B (40S ribosomal protein eS26 RPS26B): part of, NAS PMID:9559554; IBA
- RPS27A (40S ribosomal protein eS27 RPS27A): part of, IDA PMID:3533916; IBA
- RPS27B (40S ribosomal protein eS27 RPS27B): part of, IDA PMID:3533916; IBA
- RPS28A (40S ribosomal protein eS28 RPS28A): part of, IDA PMID:3533916; IBA
- RPS28B (40S ribosomal protein eS28 RPS28B): part of, IDA PMID:3533916; IBA
- RPS29A (40S ribosomal protein uS14 RPS29A): part of, IDA PMID:18782943; IDA PMID:6814480; IBA
- RPS29B (40S ribosomal protein uS14 RPS29B): part of, IDA PMID:18782943; IDA PMID:6814480; IBA
- RPS3 (40S ribosomal protein uS3 RPS3): part of, IPI PMID:10404161; IDA PMID:18782943; IDA PMID:3533916; IDA PMID:385049; 1 more
- RPS30A (40S ribosomal protein eS30 RPS30A): part of, NAS PMID:9559554; IBA
- RPS30B (40S ribosomal protein eS30 RPS30B): part of, NAS PMID:9559554; IBA
- RPS31 (ubiquitin-40S ribosomal protein eS31 RPS31 fusion protein): is active in, IDA PMID:18782943; IDA PMID:385049 | part of, IPI PMID:10404161; IDA PMID:18782943; IDA PMID:385049
- RPS4A (40S ribosomal protein eS4 RPS4A): part of, IDA PMID:6814480; IBA; IEA
- RPS4B (40S ribosomal protein eS4 RPS4B): part of, IDA PMID:6814480; IBA; IEA
- RPS5 (40S ribosomal protein uS7 RPS5): part of, IPI PMID:10404161; IDA PMID:385049; IDA PMID:6814480; IBA
- RPS6A (40S ribosomal protein eS6 RPS6A): part of, IDA PMID:6814480; IEA
- RPS6B (40S ribosomal protein eS6 RPS6B): part of, IDA PMID:6814480; IEA
- RPS7A (40S ribosomal protein eS7 RPS7A): part of, NAS PMID:9559554; IBA
- RPS7B (40S ribosomal protein eS7 RPS7B): part of, NAS PMID:9559554; IBA
- RPS8A (40S ribosomal protein eS8 RPS8A): part of, IDA PMID:18782943; IBA; IEA
- RPS8B (40S ribosomal protein eS8 RPS8B): part of, IDA PMID:18782943; IBA; IEA
- RPS9A (40S ribosomal protein uS4 RPS9A): part of, IDA PMID:6814480; IBA
- RPS9B (40S ribosomal protein uS4 RPS9B): part of, IDA PMID:6814480; IBA
- SIS1 (type II HSP40 co-chaperone SIS1): part of, IDA PMID:8513501
